prediabetes syndrome
Danio rerio, Alliance of Genome Resources disease annotations

A glucose metabolism disease that is characterized by blood glucose levels are high, but not high enough to be classified as type 2 diabetes.

Identifier: DOID:11716
Synonyms: prediabetes; prediabetic state; prediabetic states
Parent terms: is a glucose metabolism disease; is a diabetes mellitus
Evidence codes: IEA electronic annotation

Associated genes (20):
- agt (angiotensinogen): marker via orthology, IEA based on Agt (Rno)
- zgc:123107 (zgc:123107): marker via orthology, IEA based on RT1-Da (Rno)
- ccr11.1 (chemokine (C-C motif) receptor 11.1): implicated via orthology, IEA based on CCR2 (Hsa)
- gcga (glucagon a): implicated via orthology, IEA based on GCG (Hsa)
- mfn2 (mitofusin 2): marker via orthology, IEA based on Mfn2 (Rno)
- slc4a2a (solute carrier family 4 member 2a): marker via orthology, IEA based on Slc4a2 (Rno)
- kcnj11 (potassium inwardly rectifying channel subfamily J member 11): marker via orthology, IEA based on Kcnj11 (Rno)
- il6 (interleukin 6 (interferon, beta 2)): implicated via orthology, IEA based on IL6 (Hsa)
- calca (calcitonin related polypeptide alpha): marker via orthology, IEA based on Calca (Rno)
- ccr2 (C-C motif chemokine receptor 2): implicated via orthology, IEA based on CCR2 (Hsa)
- mhc2dga (major histocompatibility complex class II DGA gene): marker via orthology, IEA based on RT1-Da (Rno)
- ucp3 (uncoupling protein 3): marker via orthology, IEA based on Ucp3 (Rno) | implicated via orthology, IEA based on UCP3 (Hsa)
- relb (RELB proto-oncogene, NF-kB subunit): marker via orthology, IEA based on Relb (Rno)
- ucp1 (uncoupling protein 1): marker via orthology, IEA based on Ucp1 (Rno)
- ppargc1a (peroxisome proliferator-activated receptor gamma, coactivator 1 alpha): marker via orthology, IEA based on Ppargc1a (Rno)
- slco5a1b (solute carrier organic anion transporter family member 5A1b): implicated via orthology, IEA based on PTPRN2 (Hsa)
- gcgb (glucagon b): implicated via orthology, IEA based on GCG (Hsa)
- ptprn2 (protein tyrosine phosphatase receptor type N2): implicated via orthology, IEA based on PTPRN2 (Hsa)
- slc4a2b (solute carrier family 4 member 2b): marker via orthology, IEA based on Slc4a2 (Rno)
- si:busm1-194e12.8 (si:busm1-194e12.8): marker via orthology, IEA based on RT1-Da (Rno)
